# Defective HLCS causes multiple carboxylase deficiency

Organism: Homo sapiens
Source: miEAA, miRPathDB Reactome mature

microRNAs (2):
hsa-miR-455-5p, hsa-miR-378a-3p
